Organism: Canis lupus familiaris
Source: Gene Ontology annotations
Aspect: molecular function
Evidence codes: IBA biological aspect of ancestor; IEA electronic annotation; ISA sequence alignment

Genes annotated directly (4):
- KCNMA1 (potassium calcium-activated channel subfamily M alpha 1): enables, IEA; ISA PMID:8973172
- LMOD3 (leiomodin 3): enables, IBA
- LRRC10 (leucine rich repeat containing 10): enables, IBA
- TMOD4 (tropomodulin 4): enables, IBA

Genes annotated directly: enables, IEA (157):
OPHN1 PLEC LOC102153978 AVIL CROCC MYOZ1 WHAMM PACRG ANKRD24 COBL EPS8L1 KPTN XIRP1 A0A8I3RZD0 DBNL FHDC1 FLII PDLIM5 CAPZB WIPF3 HOOK1 CFL1 NRAP SPIRE2 DMTN
WASF1 KLHL2 RAI14 VASH1 CCR5 P4HB COTL1 LOC119881789 GBP1 CCDC88A MYO9B MTSS1 SPTBN2 DIAPH2 TBC1D21 DSTN A0A8I3PUS9 WIPF2 CD2AP ABL1 CNN2 EVL MYOZ3 VILL PARVA
HCLS1 TNNT2 SVIL EPS8 TRPM7 MICAL2 SPIRE1 TLN1 WASF2 ABRA MEFV JMY KIF18A ABLIM1 MSRB2 CNN1 TPM2 ERMN NEBL SPTB SNCA VIL1 A0A8I3PSU8 A0A8I3NWF1 ANLN
MACF1 MAP1A LRRK2 ANKRD35 WASHC1 PHACTR2 ESPN MSRB1 PXK ADD2 PDLIM3 LSP1 EPS8L2 CFL2 KLHL27 PANX1 UACA TLN2 FSCN1 FHOD1 CORO1A MYH10 A0A8I3N396 VASP TWF1
SPEF1 TAGLN3 WIPF1 FERMT2 DIAPH3 DAG1 TPRN SHROOM3 FMNL2 EPB41 PDLIM4 CNN3 MOBP DAAM1 VCL ALKBH4 A0A8I3PC87 LOC102154266 LASP1 MYOZ2 PHACTR4 UTRN PRKN FMNL3 WAS
SYNE1 MYH9 SPTBN1 NEB PPP1R42 DAAM2 A0A8I3NVG1 XIRP2 GCSAM GAS2L3 EPB41L2 SLC6A2 FHOD3 EPB41L3 HIP1 MSN GMFG EPB41L1 CTTN GRID2IP TAGLN2 DIAPH1 NOD2 HIP1R TWF2
GMFB ABLIM3 WASL CDK5R1 FMNL1 PARVB WASF3

Genes annotated directly: enables, IEA; IBA (22):
A0A8I3MSR4, A0A8I3NXL7, A0A8I3P6S3, CALD1, CAP1, CAP2, DBN1, EZR, LMOD1, LMOD2, LOC106558389, MTSS2, NF2, PARVG, PFN1, PFN2, PFN3, RDX, SSH1, SSH2, SSH3, TLNRD1

Genes annotated directly: enables, IBA; IEA (25):
A0A8I3N0P9, A0A8I3NCN0, A0A8I3QB47, EPS8L3, FHL3, FMN1, FMN2, LDB3, MAP1B, MAP1S, MICAL1, MICAL3, MLPH, MYRIP, NCALD, PDLIM1, PDLIM2, PHACTR1, PHACTR3, PLEKHH2, SYNPO, SYNPO2, SYNPO2L, TMOD1, VPS16

Further genes annotated to more specific terms (139):
A0A8I3N5B8, A0A8I3NDN5, A0A8I3NNI1, A0A8I3NPV8, A0A8I3PAF9, A0A8I3PGZ8, A0A8I3PHH1, A0A8I3PVI5, A0A8I3PW96, A0A8I3Q402, A0A8I3S4J1, A0A8I3S585, A0A8I3S5N9, A0A8I3SBS7, ABITRAM, ABLIM2, ACTN2, ACTN3, ADD1, ADD3, AIF1, AIF1L, AMOTL2, ANTXR1, ARPC1A,
ARPC1B, ARPC2, ARPC3, ARPC4, ARPC5, CACNB2, CAMSAP3, CAPG, CAPZA2, CAPZA3, CLMN, COBLL1, CORO1B, CORO1C, CORO2A, CORO2B, CORO6, CTNNA1, CTNNA2, CTNNA3, CTNNAL1, EGFR, EHBP1, ESPNL, FERMT1,
FLNA, FLNB, FLNC, FRG1, FSCN2, FSCN3, GAS2, GAS2L1, GAS2L2, GJB6, GSN, IQGAP1, IQGAP2, IQGAP3, ITPRID2, KBTBD13, LCP1, LIMA1, LIMD2, LOC102152706, LOC102154778, LOC119875993, LOC119879078, LOC612266, LUZP1,
MARCKS, MICALL1, MICALL2, MISP, MPRIP, MYH1, MYH11, MYH13, MYH14, MYH15, MYH16, MYH2, MYH3, MYH4, MYH7, MYH7B, MYH8, MYL2, MYL3, MYL4, MYO10, MYO18A, MYO18B, MYO19, MYO1A,
MYO1B, MYO1C, MYO1D, MYO1E, MYO1F, MYO1G, MYO1H, MYO5A, MYO5B, MYO5C, MYO6, MYO7A, MYO9A, NEXN, PHPT1, PKNOX2, PLS1, PLS3, POF1B, PPP1R9A, PPP1R9B, PRKCE, PSTPIP1, PSTPIP2, RCSD1,
SAMD14, SCIN, SHROOM1, SHROOM4, SPTA1, SPTBN5, SYNE3, TMEM201, TMSB10, TNNC1, TRIOBP, TTN, TULP1, WDR1

GO term: actin binding
Binding to monomeric or multimeric forms of actin, including actin filaments.
Identifier: GO:0003779
Parent terms: is a cytoskeletal protein binding
Child terms with annotated genes: actin monomer binding (23); actin filament binding (195)
